# GO0034364 high density lipoprotein particle

Organism: Mus musculus
Source: miEAA, miRWalk GO mature

microRNAs (9):
mmu-miR-17-5p, mmu-miR-223-3p, mmu-miR-26a-5p, mmu-miR-301b-3p, mmu-miR-33-5p, mmu-miR-340-5p, mmu-miR-425-5p, mmu-miR-758-3p, mmu-miR-9-5p
